PMC2683382 F2
Homo sapiens, Enrichr library PFOCR Pathways 2023

Study: PMC2683382
Set type: genes read from a pathway figure of a published paper
Resource: https://pfocr.wikipathways.org/

Genes (9):
- IL17RB (interleukin 17 receptor B)
- IL25 (interleukin 25)
- IL33 (interleukin 33)
- IRAK4 (interleukin 1 receptor associated kinase 4)
- MYD88 (MYD88 innate immune signal transduction adaptor)
- STAT3 (signal transducer and activator of transcription 3)
- TEC (tec protein tyrosine kinase)
- TRAF6 (TNF receptor associated factor 6)
- TSLP (thymic stromal lymphopoietin)
